Organism: Arabidopsis thaliana
Source: Gene Ontology annotations
Aspect: molecular function
Evidence codes: EXP inferred from experiment; IBA biological aspect of ancestor; IDA direct assay; IEA electronic annotation; TAS traceable author statement

Genes annotated directly (7):
- DGK1 (diacylglycerol kinase1): enables, IBA
- DGK2: enables, IDA PMID:14665624; IEA; IBA
- DGK3: enables, IEA; IBA
- DGK4: enables, EXP PMID:32471859; IEA; IBA
- DGK5: enables, IEA; IBA
- DGK6: enables, IEA; IBA
- DGK7: enables, IDA PMID:16081412; IEA; IBA

Shown not to apply (1):
- DGK1 : enables, TAS PMID:16081412

GO term: ATP-dependent diacylglycerol kinase activity
Catalysis of the reaction: a 1,2-diacyl-sn-glycerol + ATP = a 1,2-diacyl-sn-glycero-3-phosphate + ADP + H+.
Identifier: GO:0004143
Synonyms: diacylglycerol kinase activity (ATP)
Parent terms: is a lipid kinase activity; is a phosphotransferase activity, alcohol group as acceptor
